# Focal T2 hypointense brainstem lesion

Organism: Homo sapiens
Source: Human Phenotype Ontology gene annotations

A darker than expected T2 signal on magnetic resonance imaging (MRI) of the brainstem. This term refers to a localized hypointensity affecting a particular region of the brainstem.

Genes with this phenotype in their diseases (4):
- PDCD10 (programmed cell death 10): Familial cerebral cavernous malformation (ORPHA:221061, frequent)
- CCM2 (CCM2 scaffold protein): Familial cerebral cavernous malformation (ORPHA:221061, frequent)
- KRIT1 (KRIT1 ankyrin repeat containing): Familial cerebral cavernous malformation (ORPHA:221061, frequent)
- PIK3CA (phosphatidylinositol-4,5-bisphosphate 3-kinase catalytic subunit alpha): Familial cerebral cavernous malformation (ORPHA:221061, frequent)

Identifier: HP:0012749
Parent terms: is a Abnormal brainstem MRI signal intensity
